neonatal period electroclinical syndrome
Rattus norvegicus, Rat Genome Database disease ontology annotations

An electroclinical syndrome with onset in the neonatal period less than 44 weeks of gestational age.

Identifier: DOID:0050702
Parent terms: is a electroclinical syndrome
Child terms with annotated genes: early infantile epileptic encephalopathy (207); benign neonatal seizures (21); benign familial neonatal epilepsy (5); early myoclonic encephalopathy (9)
Evidence codes: ISO sequence orthology

Genes annotated directly (1):
- Atf2 (activating transcription factor 2): ISO from OMIA PMID:18074159

Further genes annotated to more specific terms (228):
Aars1, Abca2, Actl6b, Adam22, Agpat2, Aldh1b1, Aldh7a1, Alg10, Alg13, Ank2, Ank3, Ankef1, Ap2m1, Ap3b2, Arhgef9, Arv1, Arx, Atp1a2, Atp1a3, Atp6v1a, Bax, Brat1, Brsk2, C8g, Cacna1a,
Cacna1c, Cacna1e, Cacna1f, Cacng2, Cad, Ccdc183, Cdh1, Cdk19, Cdkl5, Celf2, Cfap96, Champ1, Chd1, Chd2, Chd8, Chrna4, Clcn3, Cnot1, Cnot3, Cnpy3, Cntn2, Cplx1, Csde1, Csmd1, Ctnnd2,
Ctr9, Cul3, Cux2, Cyfip2, Dalrd3, Dennd5a, Depdc5, Diaph1, Diras1, Dmxl2, Dnm1, Dock7, Dpp6, Dpp7, Dync2i2, Dyrk1a, Edf1, Eef1a2, Egfl7, Ep300, Epb41l1, Fbxw5, Fgf12, Fgf13, Frrs1l,
Fut7, Gabbr2, Gabra1, Gabra2, Gabra5, Gabrb1, Gabrb3, Gabrg2, Gad1, Gigyf1, Gldc, Gls, Gnao1, Got2, Grin1, Grin2a, Grin2b, Grin2d, Guf1, Hao1, Hcn1, Hecw2, Hnrnpu, Il6st, Irf3,
Islr2, Itpa, Jag1, Jmjd1c, Kansl1, Kcna2, Kcnb1, Kcnd2, Kcnh5, Kcnq2, Kcnq3, Kcnt1, Kcnt2, Kit, Lcn10, Lcn12, Lcn6, Lcn8, Lhx2, Lonp1, Mamdc4, Man1b1, Mapk8ip3, Mbd5, Mdh1,
Mdh2, Mecp2, Med27, Mir126b, Mkks, Mocs1, Nckap1, Necap1, Neurod2, Nexmif, Nipbl, Npdc1, Nprl3, Nr4a2, Nrxn1, Nrxn2, Nsd1, Nsun6, Ntrk2, Nudt2, Nusap1, Opa1, Pacs2, Pak5, Pars2,
Paxx, Pcdh19, Phactr1, Phgdh, Phpt1, Piga, Pigb, Pigp, Pigq, Plcb1, Plcb4, Pnkp, Pnpla8, Pnpo, Polg, Ppp2r1a, Ptgds, Ptpn4, Pura, Rabl6, Reps2, Rhobtb2, Rnf13, Sapcd2, Sash1,
Scaf4, Scn1a, Scn1b, Scn2a, Scn3a, Scn8a, Scn9a, Shank1, Shank2, Sik1, Slc12a5, Slc13a5, Slc1a2, Slc25a12, Slc25a22, Slc35a2, Slx4ip, Smap1, Smc1a, Snap25, Snapc4, Snx27, Sptan1, Ssx1, St3gal3,
Stxbp1, Syngap1, Synj1, Szt2, Taf1c, Tbc1d24, Tcf7l2, Tert, Tmem141, Tmem250, Tmx4, Tor4a, Traf2, Trak1, Trnt1, Uba5, Ufsp2, Ugdh, Ugp2, Wdfy3, Wdr47, Wwox, Xpo1, Ythdf3, Ywhag,
Yy1, Zfp292, Zp2
